Gene set: cdkl5
Organism: Homo sapiens
Source: Harmonizome dataset GeneRIF Biological Term Annotations
Set type: biological term
Association: gene-biological term associations from literature-supported statements describing functions of genes
Measurement: association by literature curation
cyclin-dependent kinase-like 5. This gene is a member of Ser/Thr protein kinase family and encodes a phosphorylated protein with protein kinase activity. Mutations in this gene have been associated with X-linked infantile spasm syndrome (ISSX), also known as X-linked West syndrome, and Rett syndrome (RTT). Alternate transcriptional splice variants have been characterized. [provided by RefSeq, Jul 2008] (NCBI Entrez Gene Database, 6792)

Genes (5):
ARX, CDKL5, MECP2, MEF2C, MYCN
